negative regulation of TORC1 signaling
Xenopus tropicalis, Gene Ontology annotations

Any process that stops, prevents or reduces the frequency, rate or extent of TORC1 signaling.

Identifier: GO:1904262
Synonyms: down regulation of TORC1 signal transduction; down regulation of TORC1 signaling; down-regulation of TORC1 signal transduction; down-regulation of TORC1 signaling; downregulation of TORC1 signal transduction; downregulation of TORC1 signaling
Parent terms: is a negative regulation of TOR signaling; is a regulation of TORC1 signaling
Regulates: negatively regulates TORC1 signaling
Aspect: biological process
Evidence codes: IBA biological aspect of ancestor; IEA electronic annotation; ISS sequence or structural similarity

Genes annotated directly (2):
- atm (ATM serine/threonine kinase): acts upstream of or within, IEA
- castor2 (cytosolic arginine sensor for mTORC1 subunit 2): acts upstream of or within, ISS; IEA | involved in, IBA

Genes annotated directly: acts upstream of or within, IEA | involved in, IBA (6):
castor1, sesn3, rnf152, sesn1, nprl2, sesn2

Genes annotated directly: involved in, IBA (7):
- deptorl (DEP domain containing MTOR interacting protein like)
- deptor (DEP domain containing MTOR interacting protein)
- nprl3 (NPR3-like, GATOR1 complex subunit)
- atxn3 (ataxin 3)
- kics2 (chromosome 12 open reading frame 66KICSTOR subunit 2)
- tsc2 (TSC complex subunit 2)
- akt1s1 (AKT1 substrate 1 (proline rich))
